# control

Organism: Homo sapiens
Source: Harmonizome dataset GeneRIF Biological Term Annotations
Set type: biological term
Association: gene-biological term associations from literature-supported statements describing functions of genes
Measurement: association by literature curation

The act of directing or determining; regulation or maintenance of a function or action; a relation of constraint of one entity (thing or person or group) by another.. A control role is borne by a material in a process in which results obtained from an experimental sample and a control sample are compared. (Experimental Factor Ontology, EFO_0001461)

Genes (2554):
HOXA9 CRCP TOX4 GNAQ PPP1R3A THBS1 SRSF2 GLRA3 HSD17B2 TP53 PROX1 HLA-DQB1 EDNRA HTR2C SLC39A2 KISS1R C4B TRPC3 STXBP3 CD86 TCF7 MAX SCNN1A KHSRP PREX2
WRN CASP14 NOSTRIN GGCT MIR580 MACROH2A1 IL17A TXNDC17 GBA1 HTR1A KPNA1 CCAR2 GORASP2 RACK1 KDM2B FOLR1 NPC1L1 CLTC NET1 PML CPB2 ANXA1 IL17RD PRKCA ACVRL1
NPM1 UBTF HHEX SFRP2 HPSE GSK3A IGF1R PRDX5 WNT4 TFEB PITX2 WIF1 FURIN CRP TRPV3 NCOR1 MIR25 TEC HTR6 TRIM33 HFE TMOD3 ACKR2 NAT1 ITGA6
CBX5 FADS2 XIAP APLN SCNN1B SLC25A4 AMOT MUC5B NR4A2 S100A11 SGMS1 ANGPTL6 DLX4 LATS2 IQGAP1 MT-ND1 PLK4 GLO1 APOE TNNI3 SFN CALR IAPP NR1D2 PTEN
KLK10 MAML1 NMNAT1 ZBTB14 OTC KAT2A APEX1 FSHB ULK1 CD6 CXADR SHOC2 NFYA SOX13 DCK MCTS1 DOCK1 BCL2L11 HDAC5 XRN2 AFP RHOBTB3 IL16 DUSP6 PCDH15
MBNL1 SLC1A2 CYP2C9 AGER WARS1 STIM1 ITLN1 KCNN4 PDCD1LG2 POU2F2 DRD3 ITGAM GRP ZAP70 MICAL1 FGF2 ITGB8 ERN1 IRF2BP2 SP1 TFDP1 AXL ATP2C1 NME1 PCCA
RBP4 TOPBP1 PIWIL2 MMP14 APOB HLA-DQA1 UBE2I FCN2 ALG11 HP EPO FAAH HBS1L GSC IKBKE PDCD4 LAMA2 JUN MIR133B COL4A4 CD247 DCN MAP3K5 ITGB6 ERVW-1
F7 AKAP8L ITGAV DSG3 KDR HUS1 USF1 MEF2A EPOR CD40 MIR141 GHRL HNRNPC IL27 CDC14A MYD88 DUSP5 RORA AHI1 ASNS ERH LUM CDT1 SLC29A3 L1TD1
NFKBIA HDAC4 ERAP2 P2RY12 DGCR8 EMSY KCNK2 ABAT PDGFD CD40LG MARCHF5 MIR506 TMBIM6 LPL NR0B2 DRD2 ADAM17 BCL11A SDC1 GCK RHOA LPAR3 SLC26A4 FLG RAP1A
VDAC3 CARD11 IGFBP7 KIF2C FRS3 ABRAXAS2 PRKCG BRIP1 HNRNPL PHEX EREG CD36 KIF18B RNF8 IL1R1 SLC11A1 APBA3 DRD4 ARHGEF7 SLCO2A1 PDCD1 TREM1 EFNB2 HAMP MPP2
GRINA SLURP1 APOD HIPK1 CD80 PAX8 PTPRF CDK1 PINK1 CRHR2 BCL6 CYP2B6 KCNN3 KIF18A PA2G4 DRD1 CCL4L2 EDNRB LYN FERMT3 ZNF804A SMUG1 TCF7L2 CRYGD GPHN
TBX5 PDK3 FBXW7 AIP ROBO4 DR1 SGK1 CST3 PRKCE PRORP RAD23A CDH5 PKD1 GJA1 PHF6 C4A USP14 F13A1 GPR107 PTPN6 MYO1C EEF2K PRMT5 TNFRSF21 ENO2
MCM4 SDHD OPRL1 EPCAM RAD9A HBE1 MECP2 IER3 DOHH NOTCH4 SEMA5A PTX3 CTF1 JAK2 MMP9 MAPK6 MIR30B PSMB8 RORC HNF4A PEBP4 TGFB1 CHMP3 ANPEP ADH1B
GRB7 CFHR1 MIR200A SLC2A3 PYCARD FASLG TARBP2 DNMT3A ADIPOR1 HRAS LCMT2 TAL2 SENP6 KMT2D SUMO2 MIR192 SERPINB2 SLC22A17 IL23R OSBP BGLAP FOXP3 ILF3 KLK1 PPARD
PCSK5 HTR2A KCNK18 SOCS1 CD44 HTRA1 PNOC DPP4 MIR200B TPO MAN1B1 MED13L GCSAM SLC6A6 REST MAFB GNB1L VAPB ZNF668 SLC6A5 TRPM4 SLC39A4 GABRB3 PKMYT1 CAT
SOX17 ATP1A4 GALT FGFR1 DUSP1 MAD1L1 PTGS2 ADH1C THY1 ETS1 CDKN1A GRB2 VRK1 E2F6 BACH1 ING4 TMLHE CYBB NPC1 MAOB ILK C9orf72 FOXP2 SLC18A2 IL10RB
SDC2 ABCA5 APOH MSX1 TRPV6 TJP1 ZFP57 CDKN2AIP SMAD4 DEXI IVL RAD9B DAPK1 ADIPOQ PAFAH1B1 BAX DAB2 CRH AZGP1 NME8 HTRA2 MIR372 RASSF5 NAV3 STAT3
ABCC6 TLR3 OPRM1 UBB SLC6A3 GLUD1 OGFOD1 HLA-DPB1 PHB1 YIPF5 ALDH1L1 COL4A3 LDLRAP1 CREBBP ICAM1 FUT6 FBXO4 BAG6 DIAPH2 MUC5AC STK39 GPR15 PCBP2 SLC16A1 APP
ADGRL3 MAP3K2 CDKN2C XRCC3 DNMT1 ACAN FOXM1 HNRNPA1 CD28 MIR17 PAPPA GRK2 POLD4 TDRD7 SMARCA4 MLANA UTRN SUMO1 FABP3 ERBB4 ARHGAP5 USP8 CACNA1B RBL2 MTHFR
TAC1 MEP1A F2RL3 SSTR2 BBS4 HDAC7 TXNL1 PMAIP1 KCNH2 NTN1 TLR9 CA9 TRIB3 ZNF224 PSMB9 SNX33 NEU4 HEXB PPP1CA KLRK1 VOPP1 PLAAT4 CR2 PROZ FGF23
ISG15 CHEK1 RHEB WNT5A BPTF G6PD TRPA1 NAT2 CHMP2B KIR2DS1 CD2 RABL3 TAS2R14 ERMARD ABCC4 IL1RN NECTIN2 SELE CLOCK C7 MADD TXN KLF5 FOLH1 FSCN1
TIMP1 S100A6 GRIN1 WT1 BCL10 CTBP1 INHBC MAP3K14 AMPD1 CAPN3 HMBOX1 GPR12 AKR1A1 MT1A HAX1 EMP2 KIAA1191 MIR7-1 LPA MOV10 ADAM10 ANGPT2 IGFBP1 PRODH2 TNFSF13
NPHP1 RAB7A P2RX7 POLI CSNK2A1 ESYT2 UCN2 IL1A IGF2BP2 LMO2 OPTN POT1 SRSF5 MAGEA3 AP1AR DBN1 TOP1 PRKCB SFTPD KLF13 NLRP3 C5AR1 PANK1 MDM4 CEP131
YY2 KLK7 C3 CTNNA1 GPBAR1 OPN1LW ZIC1 PPARGC1A CYLD SLC9A1 KEAP1 NPPC NLK CPT1B VIP ESX1 MIR24-1 RBL1 AEBP1 KCNA1 GAD1 EWSR1 PTGER4 TYR MAPK15
BRCA2 KDM5A CLCN1 INSL3 MID1 MOG PTCH1 BHLHE41 SYN3 ARHGEF1 TNFRSF11A SF3B1 PAX9 CACNA1C PTPN22 ETV6 PLAT BRCC3 EYA1 HIF1AN NRXN1 GRID2IP WWC1 RASA1 ENG
NR2C1 DUSP4 ALK EGR2 BRAF PEBP1 MIR23A RBPJ IDE YAP1 ARF1 CYP2E1 CDC34 METAP2 ITPR1 SLC19A2 CEND1 HRH1 CR1 KITLG VEGFA POU4F1 ACTN3 CTNS SELENOS
CYP11A1 ASB2 S1PR1 KCNK3 MME KDM1A CROT TAPBP APOA1 DGKD ATG4D F2R DAXX SNAI2 NPY USP13 GATA1 SLC35D3 WAS IL33R MAL NRG1 NFE2L2 CD8A IL31
STK11IP CD24 UBE2N MIR33A TACR3 BCR PMPCB SLC38A3 FGF7 ARHGEF2 GSTT1 SHOX CAPG NTNG1 UHRF1 IFIH1 RNF7 NCOA1 ROS1 AQP2 PTK2 TNFRSF10A CARTPT GLI3 GAP43
MCHR1 FBLN5 NFIA MIR371A NEUROD1 MS4A2 MIR222 ATF2 PRKG1 PGR PEMT RREB1 FTL TLR4 MUC4 CD81 TNFRSF11B H2AX TOB2 ATXN3 UBE2S SLC2A4 KLF6 LITAF DIAPH1
SMURF2 FGF19 PER2 SETD5 ACO1 GPR6 TEK MFAP2 KAT5 ROCK1 SQSTM1 STX16 KIR3DS1 SLAMF7 MIR513A2 AMH KCNB2 CAMKK1 MTUS2 PDCL PRODH IGF2R GMNN TBX21 TNFRSF8
TSPAN1 RPS27 HLX PTPRM GSPT1 CHRM3 CXCR4 ID2 OCA2 PDGFB AKT1 CGA GDF15 IKZF2 SCRIB ESR1 CCN4 GATA4 SETDB1 DDR2 TBX2 IL2 SFTPA1 RAD51 HLA-G
ASAP3 BTD FGF21 RAD50 MIR126 GCG SIGMAR1 PSMD9 TMED10 HOXB4 ARHGAP18 SENP1 FOXA1 CAMK2N2 SLC31A1 CNR2 CASP1 IL1R2 SRSF9 ECPAS SLC34A3 CTSD CYP2D6 SYNGR1 UBE2C
ATG4A IL33 GRIK2 NCSTN AGRP CHUK STK11 BTRC EPB41L1 PCMT1 LTBP2 PI3 PGK1 SPATA18 LTB4R F9 MIR15A F11 GAPDH CCL2 NR1H3 TCEA1 ATG12 ANXA7 TLR8
BRCA3 GPR143 FOXA2 BRD4 TMPRSS3 MIR143 GADD45A MAPT IRS4 PSENEN ATG4B BNC2 CASP8 MAOA SLC4A5 MAD2L1 FRMD7 MYH11 CYP1A1 FHIT CCL26 MLH1 NR3C2 CHRNB2 MFGE8
STS ARAP2 BTG1 BGN LRRK2 SOD2 MIR335 IGFBP5 SKI PRKD1 EIF2AK1 ADAM12 YTHDC1 EGR1 FGFR2 MYL2 PROM1 HJV IFI16 MYC CST1 COQ2 HBA1 GTF2I CLEC4A
SEC14L2 NFIX SUPT5H IL6R LOXL1 ARID3A P2RX1 CFH SLCO1B1 ELK1 CRYGA SLC1A5 IGFBP6 IFNGR1 FABP4 ADRB1 CRNDE ASAP1 EP400 GLB1 F5 SLC8A1 PTK2B HLA-DRB4 PLXNB3
TPH2 GSN CACNB4 ATM BUB1 SAMHD1 LPAR5 C4BPB POU3F1 NXF1 BNIP3 RDX MYH9 PRKAR1A BTG2 PTGS1 DISC1 STIL NCOA3 AHNAK ENPEP SUFU RAPGEF2 BDNF GDF2
NGF KIR3DL1 SOD1 TP53I3 GSTM1 TACC3 FGA AICDA GRM5 MAP3K11 PTHLH HR SOX14 PODXL CBFB GOLGA2 CSNK1E ZNF148 PPP1R12A RAN ZYX CLEC2B CEP41 RUNX1 RUNX1T1
FOSL1 MAPK1 COMT RAB4B PAEP LYPD6 RPGR PLD1 PDCD5 GLP1R CFLAR ATP1B2 GLIPR1 TNFSF11 CHGB CYP19A1 HSD3B1 ID1 CISD1 BCL3 PSMD10 PPP6C PARD6B NAP1L1 SEL1L
SIAH1 HINFP AFF1 CREB1 AOC3 PABPC1 GATA2 ID3 ABL1 SERPINF1 EIF2B4 STH VCL TAB1 KLRF1 IKBKG SET SLC11A2 ITGA2B OLR1 TPSAB1 KPNB1 GNAS HMOX1 FTO
FNDC5 LAIR1 MIR17HG ACE PCBP1 AKIP1 COPA CEBPA PTGER2 GNA13 BMP2 CD96 BECN1 NKX6-1 ARHGEF11 SGTA CD101 MIRLET7I MYBL2 RIC8B CYP4F2 GABRA2 CCL11 TF ITGB1
FBXL6 HERC2 TSN CBL CIT ABCC2 U2AF1 CEBPD MIR342 PEA15 NOS3 KCNJ2 JAK1 TCF25 ENO1 MUC1 NRP1 AMOTL1 CD68 RIOK1 GFAP CDK4 STK24 RBBP6 EGLN3
MTOR MAPK11 FGF1 ACVR1 IL21 FOXO3 SLC39A8 BMI1 NR2C2 INHBB TNC SCN8A VDAC1 STUB1 CAVIN1 RPS6KA5 IGBP1 AKAP9 SMARCB1 SLC1A4 HOXA10 SERPINE2 GJA4 FCRL3 STX6
UBE3A EVI5 CYFIP2 EFHD2 NFAM1 IL23A PPP2CA GSK3B AQP4 GSTZ1 PIK3CA HOTAIR HTRA3 NPPB SURF1 RAC1 ARC HRH4 SCLY RB1 FMR1 P2RX5 MIR208A STAT2 GPI
APC GAK PIP5K1B ZBTB33 SNX14 ADM LPIN1 HAVCR2 CDC25B MLN HSPA4L MKKS PNPO NUCB2 TNS2 CXCR3 XBP1 NEDD9 GRN HSF1 DLG1 MYO9B HLA-DRB1 SLC24A4 RAB1A
ICOS KCNQ1OT1 CTSB MYCN RPS6KB1 SNCB XRCC1 FOXK2 HLA-A CFL1 ARHGEF10 VSX2 IRF5 RHOBTB2 AMPD3 CCNE1 PEAR1 PRKACA PTP4A3 ATP7B KLRC2 IFNA1 SERPINB5 NPFF HCP5
KLK3 MIRLET7A1 CENPF PDGFRA TCAP TNFAIP6 LDLR PPP2R2B AGAP2 PRNP CFHR3 ADGRG1 CGB3 DICER1 CXCL8 SACS RHOQ TICRR LMAN1L SST FAS PI4KB TRPV1 ACKR5 CGB5
MALT1 ZFPM2 PRKCI ITIH3 USP2 RCN1 DDR1 DLL4 MT1F JAG1 TUT1 CETP RAG2 C2CD4A OPRK1 HES5 PLAUR CHRM1 APH1A F11R INF2 TCF3 F12 TOB1 UBR4
PRKCD ZBTB21 CARD10 MIR7-3 DEFB4A STARD4 RYR2 NFE2 APOM KDM4A KDSR IL1B CCL27 FBXW8 ZBTB16 TALDO1P1 DPYD ST14 RNF43 KDELR1 CAMK2B CLEC12A LRP6 WDR5 IGF1
UBR5 SCN5A B3GNT1 CCN1 SCT CDH1 IL20 SUPT4H1 SLC5A2 TGFB2 DROSHA NCKIPSD UIMC1 PRKAA2 MIR122 PACRG NPAT MIR376A1 CSF1 UTS2 EHD1 REPS2 SYVN1 TNFAIP3 TINF2
RIPK1 TPH1 RND3 MMP2 NDRG1 MIR9-1 KCNQ2 PTGER3 MT-TM CXCL1 CYP2R1 SLC6A4 PTPA SLC3A2 NDEL1 PTAFR E2F1 TRIM5 IRF4 TPR XDH KCNQ1 CYP1A2 SPINT2 WNK1
MMP3 SAMD9 NEK1 LIN28A ACKR3 PAX3 ATP6V1E1 ATP1B1 SERPINE1 CDKN2A NUP98 MBD1 ITCH BACE1 DCP1A HLA-DPA1 PGF COPG1 MEST BCL2L14 SFRP4 CX3CL1 MDK DNAJB12 DDX3X
SORCS1 ELAVL1 RET DTNBP1 VCPIP1 CYP3A5 TAL1 SND1 CTSK LILRA4 SKP2 CEBPB ACE2 TRPV4 SIRT1 AFDN FUT4 MIR200C TBP KLF2 NQO1 LLGL1 L1CAM ZBTB2 ERLEC1
ANGPTL4 MFN2 MED1 PMP22 AKR1D1 A2M H2AJ STIM2 CCL5 OXTR MIR223 REG4 NEK9 GSTA4 MIR185 RO60 RPS2 SGPP1 TBXA2R CACNA1H PTGIS CDX2 CACNA1G SPAST CTNND1
PAX6 EIF4EBP2 PDGFA SFTPA2 FLT4 TNKS CEACAM1 TUT7 UGT1A9 ZMYND11 MAPK8IP1 GSTM3 BAK1 ALB FBXO42 CCNC TRIB2 GCKR TGFBR3 RHOB GOT2 DKK1 IL3 MKI67 SSTR1
HMGB2 IRF8 FBXO5 MAP2K2 MSN HELLS CDKL5 THAP1 FMOD CLTB ALOX12 C9 THRA UGT1A1 KCNE3 P2RY1 ATP1A2 FKBP1A HOXB13 MSLN PARG DAG1 PNPT1 DNAJB1 PDK4
CAPN10 TNFSF4 ANKK1 CDC42 CHRNA4 HTT MEIS1 NDUFA13 EGLN1 EXTL2 LRP1 GH1 IL24 AKAP10 CDX1 MDC1 CCND1 STMN1 PCNA CKMT2 CALM1 PLAGL1 ZFP36 TSC1 IL13
RGS2 AGTR1 BCL2L1 UHRF2 CHGA NOTCH1 JAK3 PIK3CG TSPO CDK9 PDLIM2 OCLN PRKCH ESRRA BMAL1 LCK CD27 LEPR NUP107 PELI2 CTLA4 CYP2C19 SMC1A GRM2 ABCC1
LHCGR SH2B1 SLC7A4 PDCD6IP CDKN2D FOXJ1 FOXO4 SMAD1 TRIM27 MT-TS1 IL19 ARF6 SEC63 MIR145 MIR21 FUCA1 KCNC4 RELA LRP5 E2F8 EIF4A1 MIR302A ATAD3A PER1 HDGF
GLRA1 CKS2 PPY ZC3H7B CSF1R GABRB2 MIR1-1 MMP8 ROCK2 GJA8 ARHGEF25 RBBP9 DNM2 MMP13 LAMA3 INSR KL BSG APOA4 TNFSF10 LCT TXNIP ITGB3 MTBP CASP9
PARP2 KCNJ11 TRPM8 NUP62 SIRT6 CDK6 PCK1 TPI1 TXNRD1 CXCL9 SLA MIR29C NOTCH3 TERT RGN WNT1 GRIN2B PARK7 CNGA3 SNCG PSME3 OGG1 SMAD7 GPR3 CSMD1
TSC2 FABP2 ELOVL5 MIR33B HMOX2 TRIP12 GSTP1 FLT1 GCLC WDR72 FHOD1 ABCB1 GNRH1 AKT2 INS EPHB4 BHLHA15 ADAM9 ITSN1 IL4 CDON ARHGEF18 AHR LGALS9 LGALS3
PIM1 CIP2A GNL3 CSNK1D AKAP12 C4BPA CDH6 FGFR3 EEF1A2 THAP5 HSPA1A ERP44 FSTL1 SENP2 NANOG CAV1 SAA1 ZNF175 CHAF1A CTNND2 REL SFRP1 SMARCA1 ZNF365 ZNF521
F2 STAT6 TIMP4 MLXIPL FREM1 ERG NRL EDN1 TAFAZZIN NUTF2 ADORA3 CYB561 MIR221 BBC3 MRPS30 CACNG2 KLF1 MST1R TMSB4X IL6 USP22 CACNA2D4 IGFBP3 TTK IL18
PNPLA3 PPP2R2A TMPRSS11A KMT2A BAHD1 EIF2S1 PANX2 HSD11B2 GZMB UFD1 SP3 HOXB7 NHERF2 SRSF1 LARP6 INHBA LOXL3 IL5 THRB MIR16-1 PDZRN3 FLNA TRAF1 SCARB1 VTN
CRYGB IL12RB1 USP37 HNRNPK GPX3 TDP2 NAMPT PARP10 C2CD4B MEIS2 LMAN2 EFNB1 FGB PYY NQO2 NOD2 GC SRC HSPD1 RELN ADORA2A PCOLCE CD46 EIF5A GJA3
RNF2 KPNA2 CITED2 TNFRSF25 CHFR TRIM28 MIR19A TUT4 ADORA2B TNFRSF1B MMP12 SUMO4 MGMT ATOX1 EXO1 COPG2 RHAG CHRM2 NEU3 TBK1 MCPH1 ABCG1 RNF185 ATF4 EP300
BDKRB1 THAP12 CCR5 CDK5R1 TFRC POU2F1 ABCG2 MIR148A ITGA2 NBN S100A4 RFWD3 SPIB DEFA1 RANGRF SSH1 IFNB1 HGF SPP1 CCL3L1 PPIF ABRAXAS1 ARHGDIA HCFC1 MAP3K7
H1-10 NEWENTRY PRKCZ EEF2 CTNNBIP1 OPN4 LAMA1 ZNF689 NR1I3 POLR1H PANX1 POLR2A TOR1A VASP CMA1 TTR AGO1 MAP1LC3B BRCA1 ABCA4 NECTIN4 CD1B ITPKB NOX1 AR
MAS1 SREBF2 HOXA5 PCGF2 SLC26A5 ATF7IP ASH2L ANXA5 PROS1 ARMS2 PPARG RARA CBS JUP KCNA5 PRR5L GRIA1 MIR26A1 MET LGR4 EIF2A KLK5 GRK4 CD47 MLC1
SCN4A CXCL12 CYP3A4 ATF7IP2 RBM24 NR1D1 FOXO1 USP4 FLNB ITGA4 ALOX5 ALDH2 CD200 GLUL ZFYVE26 MIR218-1 PLG SIRT3 KIT AIMP2 NGFR VEGFD YWHAQ ADAR FOXP1
MYBPC1 LIN9 KLF11 MAGEC1 CHMP4A APRT SNAP25 NRF1 ATXN2 NLRP12 OSBPL1A SLC5A5 FFAR1 NRAS RAG1 TNFRSF1A MAP2K1 KISS1 MDM2 SELENOP MRE11 GRK5 ACACA MEN1 CILK1
ZNF423 HDAC6 VSX1 EPAS1 CCNB1 AQP3 ORMDL3 MAP1S PCLAF AIFM1 LIPG PHOX2B TRIP10 LSM14A NEDD8 DNMT3L SELP LHX4 CD209 CALCA MKNK1 IL18BP ERCC3 IL7R UCHL1
COL3A1 TUG1 EPRS1 KIR2DL3 ORAI1 CDK2 GLI1 AURKA DNMT3B POU1F1 RBBP8 RILP PLPP1 KMT2E EZR NR3C1 LY75 MAPK14 AUP1 COL2A1 TRIT1 SLC5A7 HSPA4 NOS2 NCOA4
RETN GPRASP3 EXOC2 CAMP UCMA SLCO1B3 FLT3 NOTCH2 PAK6 CUL3 AGT TGFBI CXCL6 PLEKHF2 ACD EHD4 ALDH1A2 PTPN1 CREM MAP3K1 CD1D BCAP31 NECTIN3 SPX TOP2A
HLA-E GATA3 EIF4EBP1 AKR1B1 POU3F4 CSK RPS6KA6 TREH ANKH MAPK8 MEG3 TONSL FGF20 RAPGEF3 MIR155 NELFCD PCID2 XPO1 PLK1 ALDH1A1 KCNMA1 HDAC1 MIR20B PPARA MYEOV
EFHC1 CYP24A1 IL2RA APOBEC1 MIF TNFRSF18 HAS2 WTAP ZFX HPX AMFR ATP1A1 GRIN2A GABRA1 SIN3A IVNS1ABP PDLIM4 NDRG2 IL13RA2 CELF1 PRL CHI3L1 MEFV EID1 ING3
EIF3A UVRAG CCL3 TGFB3 SLC6A14 USP47 HSPB1 IRGM TGFA SORBS2 PRKAB1 VHL IGFBP2 CLTA ERBB3 PPP1R1B CDC6 IGK CSNK1A1 GDNF EGFR CHRNA5 NF1 ARF5 CCNG1
IL12B IRF1 IL17F SOX3 GRIA2 HSPA8 ATP4B DEAF1 MIR20A FOXL2 MMP7 EIF2AK2 BACE2 MAPRE1 TARDBP PREP RNF111 MITF TRAF6 CCK ITGB2 STK36 CYP2C8 FGF10 GPX1
RECQL5 CLSPN ALCAM AGTR2 DDX31 TMX1 DPYSL2 RGS4 BCAR1 MTMR2 CSNK2A2 NPPA IL10 ALDH3A1 NLRP1 CIITA LIPE GPIHBP1 DGKA EIF4H PPFIA1 HMGA1 IRAK3 EIF4G1 CAMK2G
UPRT PPBPP1 FOS CCP110 CD14 PTPRC PBX1 MSRA ALPL SLC2A1 EGF MED28 TRG-CCC1-1 CBFA2T3 SREBF1 SLC37A4 TK1 SERPINA1 SLC22A2 PPP1R15A E2F7 CLK1 AFG3L2 EZH2 DDX21
LMNA MIR181C PLAU UPK3A IRS2 TJP2 EOMES MIR130B F2RL2 WNT3A KIRREL2 MX2 HNRNPA2B1 PPRC1 MCL1 BCL2 CCR7 APOBEC3A COPS6 XPNPEP2 NLRC5 IGHE PTH NFATC1 CYP7B1
IKZF1 IPMK CHRNA7 LOXL2 TNFSF13B GABPA ELAVL4 CEL U2AF2 KAT2B ITGB5 TRAF7 BBS5 PPM1D POMC MIR331 SASS6 P2RY2 TDP1 TERF2 LPAR1 GTF2F2P1 HSPG2 SRGN ATG5
CLEC6A DDX1 RTN3 TIMP2 AHSG GNB3 EIF4ENIF1 SCAMP3 KLLN DRAM1 CASP2 KCNE1 CLEC7A EIF4EBP3 SPINT1 NFKB1 LTBP3 PER3 INSIG1 USP10 PSMC3 IDO1 HSD17B1 TRG CDK7
SPARC AMBP CISD2 ITGA5 MYB TMPRSS6 NKX2-2 PEG3 PAX2 NF2 DLX3 CDKN1C CXCL13 E2F4 DDB2 STAR ACVR2A IL12A PTGER1 TALDO1 CTCF MSH2 GAST CDK16 CTNNB1
SAT1 FASN EHD2 REN TCF4 PAG1 GJD2 HDAC2 EIF3C BFAR RARB GABRB1 LLGL2 CCR3 STAT1 MORF4L1 GAS1 UCP3 PTPN11 TNFRSF4 PRKCSH NOS1 MUTYH CHEK2 RAD1
XIST HUWE1 SRSF3 NTRK2 LCN2 IFNL3 CD59 BLM AARS1 CD34 LEP KIR2DS5 PARP1 ETS2 VDR PLCD1 KARS1 SLC46A1 TSG101 ANKRD55 ANXA2 CLEC16A BMP4 MBL2 WFS1
FSHR TYMP APOC3 NTRK1 MICA IGF2 SERPINA12 AP1G1 CNN1 PCSK7 SLC16A4 DDIT4 RAF1 NGB AXIN2 HRNR TOMM40 PLA2G2A SMAD2 TYROBP TNFSF12 CFI KIF13A ACP1 DKC1
MTUS1 CYP1B1 AURKB CYP2F1 ORAI3 MIR513A1 PRKN DCTN1 IL3RA LILRB4 HINT1 PECAM1 UPF1 GDAP1 TLR10 CDKN1B SOX2 GHSR CFTR DDIT3 PSEN1 MIR146A NES CLU HOXA4
LIMK1 EIF4E2 GDF11 TMTC3 LY96 TFR2 CAMKK2 PCSK9 CKAP5 PTPN12 RRM2B EPHB2 ENTPD1 TP63 MMP11 FN1 RXRA MVP CD79A KCNS3 RAP2A NR2F2 HBG1 HLA-C TNF
MMP1 ANO1 CDKN2B IRF6 LHX5 SCD NFKB2 CISH BAG1 FRG1 PSMD1 IFNG ARG1 XRCC6 ATRN HIF1A MIR27A NTF4 PDLIM5 GSTA1 RUVBL1 VCP CCNA1 VKORC1 SNAI1
CDK5 DEFA3 NUP153 NTF3 SHC1 THBD WEE1 TYMS CDC20 PROC RAP2C SORT1 NR5A2 SPHK1 ENHO SGMS2 PRDM1 RYR1 CCR2 PDK2 RIGI TERF1 DLK1 IL17B ARRB1
THBS2 RCAN1 NEDD4L CRB1 SLC34A1 PSCA PLCB1 ADAMTS13 SEMA4D GABRG2 ERCC2 CHRNA9 HEXA VWF BDKRB2 BSND GDF9 ACAP1 MAPK3 TRD ESR2 TRB POU5F1B CYP7A1 SON
NPHS1 SELL MIR206 HSPA1B CCN2 ERBB2 COPS5 BUB1B MTRR PF4 ANGPT1 PSRC1 PUM2 HSP90AA1 CD274 BST1 SPRY2 SOST GNAI1 MIR128-1 CARM1 SPOP HBEGF AKAP5 INHA
XRCC4 CD200R1 ZEB1 ACTB KIR2DL5A TFAP2C SYK MIR24-2 BIRC5 BRAP AIRE YBX3 TWIST1 S100B CNR1 PKM MPO SCN1A SLC30A8 DYRK2 NR1H4 TLR2 DYRK1A IL7 DEFB1
HIPK2 ELANE PRF1 TIAL1 MX1 CNDP1 FBN1 RNF139 MAPK7 PPARGC1B TBXAS1 AVPR1B MIR132 PTGES3 APOA2 SNRNP70 MLLT3 BOLL RUVBL2 FOXC1 FCGR2A RUNX2 APOBEC3G ITK MIR210
COX4I1 ANG NOX4 TSHR PCA3 S100A2 PDE4D CXCL10 KLC4 IRF3 MTRF1L GGT1 PEPD NADK H19 HNF1A CD82 TNFRSF10B NEDD4 TH CDH2 TSPYL2 SULT1A1 FADS1 EIF2AK4
KMT2C VIPR2 DNM1L MC1R RBP5 AQP1 CIAO2B F3 CYP27B1 LTF DOT1L SNRPN CCDC6 SCGB2A1 UCP2 MIR7-2 RHOC VCAN POSTN MMS22L DCDC2 TRPC5 HSPA5 SERPINC1 ARRB2
MIR128-2 OPRD1 VCAM1 CPOX KCNJ5 TFPI CIDEB DES IL6ST SPI1 FBXL5 ELAVL2 MC4R SOCS3 SLC22A3 MYLK CALHM1 FCER2 TNFSF14 STRADA EIF4E C1R CYP4A11 HEPACAM NFAT5
RAB8A PMCH SHH FMN2 TAF1 MAP3K3 SCG2 PRKAA1 KRAS SMTN TIMELESS CYP17A1 PPP1R10 HBB SEMA3A MIR328 SORL1 LGALS1 FCGR3A CCL17 ATR PON1 TIGIT SLC28A3 NR1H2
HNRNPM PAX7 SNCA DLGAP5 KIR2DS3 IKBKB NDC80 KIR2DL2 TTN DLC1 YY1 ABCA1 HLA-B IL2RG GABBR1 PACS1 COL17A1 TFCP2 FAU CASP3 MUL1 NCR1 PDP1 IL15 FGF8
BCAT1 PRKD2 NR1I2 ADRB2 CD55 SLC12A3 EMP1 MMP10 HSPH1 PKP4 IFNLR1 UNG OPA1 CHIT1 RASGRP4 ARAP1 PNN TP73 MIR135B MPL IL13RA1 EDEM1 KCNE2 PSIP1 TIAM1
VAMP7 WASF1 LOX CASR
